LCP1 (Homo sapiens): relations recorded in MSigDB transcription factor motif sets

LCP1 has its expression controlled by AR [PMID 27473015]; CUX1; ELK1; ESR1; ETS1; ETS2; ETV7; GABPA; GABPB2; GFI1; MEF2A; PRRX2; SREBF1; SRF; TCF3; ZEB1.